microRNA set: Chronic myeloid leukemia
Species: Homo sapiens
Database: miEAA, MNDR precursor

microRNAs (468):
hsa-let-7a-2, hsa-let-7a-3, hsa-let-7b, hsa-let-7d, hsa-let-7f-1, hsa-let-7f-2, hsa-let-7g, hsa-let-7i, hsa-mir-1-2, hsa-mir-100, hsa-mir-101-1, hsa-mir-101-2, hsa-mir-103a-1, hsa-mir-103a-2, hsa-mir-103b-1, hsa-mir-103b-2, hsa-mir-105-1, hsa-mir-105-2, hsa-mir-106a, hsa-mir-106b, hsa-mir-107, hsa-mir-10b, hsa-mir-1179, hsa-mir-1181, hsa-mir-1183,
hsa-mir-1202, hsa-mir-1207, hsa-mir-122, hsa-mir-1224, hsa-mir-1227, hsa-mir-1228, hsa-mir-1229, hsa-mir-1231, hsa-mir-1233-1, hsa-mir-1233-2, hsa-mir-1234, hsa-mir-124-1, hsa-mir-124-2, hsa-mir-124-3, hsa-mir-1245a, hsa-mir-1245b, hsa-mir-1246, hsa-mir-1249, hsa-mir-1256, hsa-mir-1258, hsa-mir-125b-2, hsa-mir-1260a, hsa-mir-1266, hsa-mir-127, hsa-mir-1271,
hsa-mir-1273c, hsa-mir-1275, hsa-mir-128-1, hsa-mir-128-2, hsa-mir-1285-1, hsa-mir-1285-2, hsa-mir-1286, hsa-mir-129-1, hsa-mir-129-2, hsa-mir-1290, hsa-mir-1293, hsa-mir-1296, hsa-mir-1297, hsa-mir-1299, hsa-mir-1301, hsa-mir-1302-1, hsa-mir-1302-2, hsa-mir-1302-3, hsa-mir-1302-4, hsa-mir-1302-5, hsa-mir-1302-6, hsa-mir-1302-7, hsa-mir-1302-8, hsa-mir-1303, hsa-mir-1305,
hsa-mir-130b, hsa-mir-1322, hsa-mir-1323, hsa-mir-133a-1, hsa-mir-133a-2, hsa-mir-134, hsa-mir-135a-1, hsa-mir-135a-2, hsa-mir-135b, hsa-mir-136, hsa-mir-138-1, hsa-mir-138-2, hsa-mir-139, hsa-mir-141, hsa-mir-142, hsa-mir-144, hsa-mir-1469, hsa-mir-146b, hsa-mir-1471, hsa-mir-147a, hsa-mir-147b, hsa-mir-148a, hsa-mir-148b, hsa-mir-149, hsa-mir-151a,
hsa-mir-151b, hsa-mir-153-1, hsa-mir-153-2, hsa-mir-154, hsa-mir-17, hsa-mir-181a-1, hsa-mir-181a-2, hsa-mir-181b-1, hsa-mir-181b-2, hsa-mir-181c, hsa-mir-182, hsa-mir-1827, hsa-mir-183, hsa-mir-184, hsa-mir-185, hsa-mir-186, hsa-mir-187, hsa-mir-188, hsa-mir-18a, hsa-mir-18b, hsa-mir-1909, hsa-mir-190a, hsa-mir-190b, hsa-mir-191, hsa-mir-1915,
hsa-mir-192, hsa-mir-193a, hsa-mir-193b, hsa-mir-194-1, hsa-mir-194-2, hsa-mir-196a-1, hsa-mir-196a-2, hsa-mir-197, hsa-mir-198, hsa-mir-199a-2, hsa-mir-19a, hsa-mir-19b-1, hsa-mir-200c, hsa-mir-202, hsa-mir-206, hsa-mir-208a, hsa-mir-208b, hsa-mir-20a, hsa-mir-20b, hsa-mir-210, hsa-mir-211, hsa-mir-2110, hsa-mir-212, hsa-mir-214, hsa-mir-215,
hsa-mir-216a, hsa-mir-216b, hsa-mir-217, hsa-mir-218-2, hsa-mir-223, hsa-mir-224, hsa-mir-2355, hsa-mir-23a, hsa-mir-24-1, hsa-mir-24-2, hsa-mir-25, hsa-mir-26a-2, hsa-mir-2861, hsa-mir-296, hsa-mir-297, hsa-mir-298, hsa-mir-299, hsa-mir-29a, hsa-mir-29b-1, hsa-mir-29b-2, hsa-mir-29c, hsa-mir-300, hsa-mir-301a, hsa-mir-301b, hsa-mir-302a,
hsa-mir-302b, hsa-mir-302c, hsa-mir-302d, hsa-mir-302e, hsa-mir-302f, hsa-mir-30a, hsa-mir-30b, hsa-mir-30c-1, hsa-mir-30c-2, hsa-mir-30d, hsa-mir-3130-1, hsa-mir-3130-2, hsa-mir-3148, hsa-mir-3151, hsa-mir-3163, hsa-mir-3179-1, hsa-mir-3179-2, hsa-mir-3179-3, hsa-mir-3186, hsa-mir-3196, hsa-mir-32, hsa-mir-320a, hsa-mir-320b-1, hsa-mir-320b-2, hsa-mir-320c-1,
hsa-mir-320c-2, hsa-mir-320d-1, hsa-mir-320d-2, hsa-mir-320e, hsa-mir-323a, hsa-mir-323b, hsa-mir-324, hsa-mir-325, hsa-mir-328, hsa-mir-329-1, hsa-mir-329-2, hsa-mir-330, hsa-mir-331, hsa-mir-335, hsa-mir-337, hsa-mir-338, hsa-mir-339, hsa-mir-33a, hsa-mir-33b, hsa-mir-340, hsa-mir-342, hsa-mir-345, hsa-mir-346, hsa-mir-34b, hsa-mir-34c,
hsa-mir-361, hsa-mir-362, hsa-mir-363, hsa-mir-365a, hsa-mir-365b, hsa-mir-367, hsa-mir-369, hsa-mir-371a, hsa-mir-372, hsa-mir-374a, hsa-mir-374b, hsa-mir-376a-1, hsa-mir-376a-2, hsa-mir-376b, hsa-mir-376c, hsa-mir-377, hsa-mir-378a, hsa-mir-378b, hsa-mir-378c, hsa-mir-378d-1, hsa-mir-378d-2, hsa-mir-378e, hsa-mir-378f, hsa-mir-378g, hsa-mir-378h,
hsa-mir-378i, hsa-mir-379, hsa-mir-381, hsa-mir-382, hsa-mir-383, hsa-mir-384, hsa-mir-3940, hsa-mir-409, hsa-mir-410, hsa-mir-411, hsa-mir-421, hsa-mir-422a, hsa-mir-423, hsa-mir-425, hsa-mir-4257, hsa-mir-4306, hsa-mir-431, hsa-mir-432, hsa-mir-433, hsa-mir-448, hsa-mir-449a, hsa-mir-449b, hsa-mir-449c, hsa-mir-450a-1, hsa-mir-450a-2,
hsa-mir-450b, hsa-mir-451a, hsa-mir-452, hsa-mir-454, hsa-mir-455, hsa-mir-483, hsa-mir-484, hsa-mir-485, hsa-mir-487a, hsa-mir-487b, hsa-mir-488, hsa-mir-489, hsa-mir-490, hsa-mir-491, hsa-mir-492, hsa-mir-493, hsa-mir-494, hsa-mir-495, hsa-mir-497, hsa-mir-498, hsa-mir-499a, hsa-mir-499b, hsa-mir-500a, hsa-mir-500b, hsa-mir-501,
hsa-mir-502, hsa-mir-503, hsa-mir-504, hsa-mir-505, hsa-mir-506, hsa-mir-507, hsa-mir-508, hsa-mir-509-1, hsa-mir-509-2, hsa-mir-509-3, hsa-mir-510, hsa-mir-512-1, hsa-mir-512-2, hsa-mir-513a-1, hsa-mir-513a-2, hsa-mir-513b, hsa-mir-513c, hsa-mir-514a-1, hsa-mir-514a-2, hsa-mir-514a-3, hsa-mir-515-1, hsa-mir-515-2, hsa-mir-516a-1, hsa-mir-516a-2, hsa-mir-516b-1,
hsa-mir-516b-2, hsa-mir-517a, hsa-mir-517c, hsa-mir-518a-1, hsa-mir-518a-2, hsa-mir-518b, hsa-mir-518c, hsa-mir-518e, hsa-mir-518f, hsa-mir-519a-1, hsa-mir-519a-2, hsa-mir-519b, hsa-mir-519c, hsa-mir-519d, hsa-mir-519e, hsa-mir-520a, hsa-mir-520b, hsa-mir-520c, hsa-mir-520d, hsa-mir-520e, hsa-mir-520f, hsa-mir-520g, hsa-mir-520h, hsa-mir-521-1, hsa-mir-521-2,
hsa-mir-522, hsa-mir-523, hsa-mir-524, hsa-mir-525, hsa-mir-526a-1, hsa-mir-526a-2, hsa-mir-526b, hsa-mir-527, hsa-mir-532, hsa-mir-539, hsa-mir-542, hsa-mir-544a, hsa-mir-544b, hsa-mir-548a-1, hsa-mir-548a-2, hsa-mir-548a-3, hsa-mir-548b, hsa-mir-548c, hsa-mir-548d-1, hsa-mir-548d-2, hsa-mir-550a-1, hsa-mir-550a-2, hsa-mir-550a-3, hsa-mir-550b-1, hsa-mir-550b-2,
hsa-mir-551a, hsa-mir-552, hsa-mir-557, hsa-mir-561, hsa-mir-567, hsa-mir-569, hsa-mir-571, hsa-mir-572, hsa-mir-575, hsa-mir-577, hsa-mir-583, hsa-mir-584, hsa-mir-590, hsa-mir-591, hsa-mir-592, hsa-mir-593, hsa-mir-595, hsa-mir-596, hsa-mir-598, hsa-mir-599, hsa-mir-601, hsa-mir-602, hsa-mir-603, hsa-mir-605, hsa-mir-608,
hsa-mir-610, hsa-mir-612, hsa-mir-614, hsa-mir-615, hsa-mir-616, hsa-mir-617, hsa-mir-621, hsa-mir-622, hsa-mir-624, hsa-mir-625, hsa-mir-628, hsa-mir-629, hsa-mir-630, hsa-mir-632, hsa-mir-633, hsa-mir-636, hsa-mir-637, hsa-mir-638, hsa-mir-640, hsa-mir-642a, hsa-mir-642b, hsa-mir-646, hsa-mir-647, hsa-mir-648, hsa-mir-650,
hsa-mir-652, hsa-mir-655, hsa-mir-657, hsa-mir-658, hsa-mir-659, hsa-mir-660, hsa-mir-661, hsa-mir-663a, hsa-mir-663b, hsa-mir-668, hsa-mir-671, hsa-mir-675, hsa-mir-7-1, hsa-mir-7-2, hsa-mir-7-3, hsa-mir-708, hsa-mir-711, hsa-mir-718, hsa-mir-744, hsa-mir-758, hsa-mir-760, hsa-mir-765, hsa-mir-766, hsa-mir-767, hsa-mir-873,
hsa-mir-874, hsa-mir-885, hsa-mir-9-1, hsa-mir-9-2, hsa-mir-9-3, hsa-mir-922, hsa-mir-92a-1, hsa-mir-92b, hsa-mir-93, hsa-mir-933, hsa-mir-938, hsa-mir-941-1, hsa-mir-941-3, hsa-mir-941-4, hsa-mir-942, hsa-mir-944, hsa-mir-95, hsa-mir-98
